Organism: Homo sapiens
Source: DisGeNET, curated associations
Class: Neoplastic Process

Associated genes (5):
- EZH2 (enhancer of zeste 2 polycomb repressive complex 2 subunit): score 0.40; UNIPROT; 0 papers
- CD274 (CD274 molecule): score 0.40; CGI; 0 papers
- JAK2 (Janus kinase 2): score 0.33; CGI; 0 papers
- CDK2 (cyclin dependent kinase 2): score 0.30; CGI; 0 papers
- PRDM11 (PR/SET domain 11): score 0.30; UNIPROT; 0 papers

Disease: Adult Diffuse Large B-Cell Lymphoma
UMLS: C1332201
